Relations of Homo sapiens HBA1 in MSigDB transcription factor motif sets, through Pathway Commons

HBA1 has its expression controlled by PCBP1.